GO term: antigen processing and presentation of exogenous peptide antigen via MHC class II
Species: Xenopus laevis
Database: Gene Ontology annotations
Description: The process in which an antigen-presenting cell expresses a peptide antigen of exogenous origin on its cell surface in association with an MHC class II protein complex. The peptide antigen is typically, but not always, processed from a whole protein.
Identifier: GO:0019886
Synonyms: exogenous peptide antigen processing and presentation via MHC class II
Parent terms: is a antigen processing and presentation of exogenous peptide antigen; is a antigen processing and presentation of peptide antigen via MHC class II
Aspect: biological process
Evidence codes: ISS sequence or structural similarity

Genes annotated directly (2):
- ctse.S (cathepsin E S homeolog): acts upstream of or within, ISS
- ctse.L (cathepsin E L homeolog): acts upstream of or within, ISS
